Set: sphingolipidosis
Species: Homo sapiens
Database: Harmonizome dataset DISEASES Text-mining Gene-Disease Association Evidence Scores
Set type: disease
Association: gene-disease associations from automated text-mining of biomedical literature
Measurement: association by text-mining

Genes (359):
GBA1, GLA, ARSA, HEXA, GALC, HEXB, CHIT1, SMPD1, GLB1, NPC1, NPC2, PSAP, UGCG, GM2A, ARSH, CTSA, HEXD, NAGA, ETFA, GAA, CCL18, ACP3, M6PR, GBA2, ARSD,
SKAP2, GALNS, ARSL, DAXX, MRC1, KIF11, ARSB, IDS, PTK2B, SMPD2, MGAT4C, LAMP2, NPB, NEU1, A4GALT, ACE, SUMF1, THBS3, GAL3ST1, LAMP1, MANBA, LGSN, C11orf58, MCM8, GUSB,
LCAT, SLC5A7, CD34, NAGLU, IDUA, RAB9A, ASAH1, NECAB2, AGA, PKLR, FTL, CTSS, FTH1, STS, MAP9, SGSH, ACP2, ILF3, SHD, CCL3, GRINA, SLC17A5, SCAMP1, CTSD, NPC1L1,
MAL, CANX, SERPINA4, ABCA1, MCOLN1, PRKAG2, MBP, MOGS, SCAMP3, SCARB2, GBE1, NGDN, IGF2R, SYNC, F5, CLN3, FOS, GDI2, MGAT1, PLA2G15, CD68, INTS5, SMPDL3B, MAG, MTX1,
HRAS, CHID1, GANC, MAN1B1, CD1D, PDCD11, ALPG, ALPP, ALPL, PTGDS, COL4A1, SORT1, TMLHE, LYZ, GPR65, GML, BGLAP, FIGLA, ENGASE, SNORA29, MS4A4E, SHE, AIF1, B3GALNT1, ALB,
MPI, ENTREP3, APOD, RBM4, UMOD, ADGRE2, GPD1, B4GALNT1, SNCA, GLTP, LPA, APOE, IL6, INSL5, SLC75A1, ENC1, PRSS30P, CTSB, FABP3, VDR, NOS3, CD79A, SLC6A7, CD63, CNP,
ATCAY, CHIA, OSTC, VPS4A, TPP1, MYBPC3, MYH7, ST3GAL5, HDX, GPD2, CASP3, UGT8, ICAM1, LY96, MFSD8, CALB1, CD163, PSMA7, PRKN, NAAA, PVALB, TREX1, SEMA6A, CTDP1, FUCA2,
GPANK1, SNCB, ELN, TGOLN2, MBTPS1, MS4A6A, DARS2, MAN1A1, PANK1, APTX, GCNT4, GCNT1, TWNK, NEU2, DYM, CKAP5, DPAGT1, AFP, GCNT2, EPHA1, TFEB, HOXB4, TMPRSS13, SERPINB8, UBC,
UBR5, RPS27A, SACS, ACO2, UBB, SYN1, BIN1, LMNB1, AGL, PICALM, PXT1, FLOT2, PLA2G10, HCRT, YY1, LRP2, NR1H2, PLP1, CYP21A2, HMGCR, POU3F4, PSMD4, CST3, SREBF1, PLA2G2A,
CYP4F2, HSPBP1, CHPF, INSIG1, CLN5, CDK5, AZGP1, APRT, MYH6, FAIM2, FUCA1, CUTA, PAF1, INF2, CD74, SOAT1, GRIA3, S1PR3, SLC4A11, PPT1, KRT12, IL6ST, FTCD, BTK, TAT,
MRI1, GSTA3, GSTA2, BCL11B, GSTA4, GNS, GSTA1, PLA2G1B, LDLR, TMEM54, CAV1, TACSTD2, NR3C1, ARHGDIB, NEU3, CHST6, MT3, CLIC1, TNNT2, YWHAZ, TNNI3, TYROBP, IARS1, ITCH, RIPK3,
KIR2DL3, GRIA4, CEBPD, MBTPS2, ABHD14A, LRRK2, GFAP, COX8A, NCR3, HYAL1, SCN9A, PPBP, TRADD, TREH, GAN, KRT3, KLK8, HADHA, STYK1, IKBKG, CMC1, APOA1, SI, SLC1A7, EFHC1,
LGALS7, MAP1LC3B, SPAM1, UBIAD1, SLC20A2, CHI3L1, SPHK1, WWOX, TAF8, NR1H3, FOSL1, EEA1, LCT, CHRFAM7A, GRIA2, FKBP10, SP6, PTPRF, PLA2G4A, RPGRIP1, PTGS1, LRP6, ITGAV, CLN8, NPTX2,
ST8SIA2, PHEX, FBN1, ADGRE5, PTPRN2, ABCG5, THBS2, MYL2, KCNN4, CNOT2, IL3, F11, MUC5B, MMP11, ATXN7, ARHGDIA, ST6GALNAC1, MID2, LATS1, HTN3, FMN1, LGALS1, HSPA4, CUBN, CSPG5,
PRKCA, GALT, CCL21, DHX9, VPS35, PRRT2, LAX1, STAR, IRF6
